GO term: commitment complex
Species: Rattus norvegicus
Database: Gene Ontology annotations
Description: A spliceosomal complex that is formed by association of the U1 snRNP with the 5' splice site of an unspliced intron in an RNA transcript.
Identifier: GO:0000243
Parent terms: is a U2-type spliceosomal complex
Aspect: cellular component
Evidence codes: IBA biological aspect of ancestor; IEA electronic annotation

Genes annotated directly (4):
- Prpf39 (pre-mRNA processing factor 39): part of, IBA
- LOC120099250 (U1 small nuclear ribonucleoprotein C-like): part of, IEA
- Snrpd3l1 (small nuclear ribonucleoprotein D3 polypeptide like 1): part of, IBA
- Snrpc (small nuclear ribonucleoprotein polypeptide C): part of, IEA
